Louping ill virus nonstructural protein NS3
Homo sapiens, Enrichr library Virus-Host PPI P-HIPSTer 2020

Set type: human proteins that interact, or are predicted to interact, with a virus or viral protein
Resource: http://phipster.org/

Genes (71):
- TFPI2 (tissue factor pathway inhibitor 2)
- ATM (ATM serine/threonine kinase)
- SPINT2 (serine peptidase inhibitor, Kunitz type 2)
- COL28A1 (collagen type XXVIII alpha 1 chain)
- TFPI (tissue factor pathway inhibitor)
- SF3A1 (splicing factor 3a subunit 1)
- UBC (ubiquitin C)
- WFIKKN2 (WAP, follistatin/kazal, immunoglobulin, kunitz and netrin domain containing 2)
- DDX18 (DEAD-box helicase 18)
- GSK3B (glycogen synthase kinase 3 beta)
- FN1 (fibronectin 1)
- AHCY (adenosylhomocysteinase)
- SRC (SRC proto-oncogene, non-receptor tyrosine kinase)
- SUMO2 (small ubiquitin like modifier 2)
- DDX3X (DEAD-box helicase 3 X-linked)
- ITGA4 (integrin subunit alpha 4)
- EP300 (EP300 lysine acetyltransferase)
- RPS2 (ribosomal protein S2)
- STAT1 (signal transducer and activator of transcription 1)
- TK1 (thymidine kinase 1)
- CDK2 (cyclin dependent kinase 2)
- F2 (coagulation factor II, thrombin)
- GRB2 (growth factor receptor bound protein 2)
- TARS1 (threonyl-tRNA synthetase 1)
- PBX1 (PBX homeobox 1)
- LILRB1 (leukocyte immunoglobulin like receptor B1)
- VCP (valosin containing protein)
- CSNK2A1 (casein kinase 2 alpha 1)
- COL7A1 (collagen type VII alpha 1 chain)
- PAICS (phosphoribosylaminoimidazole carboxylase and phosphoribosylaminoimidazolesuccinocarboxamide synthase)
- APP (amyloid beta precursor protein)
- SUMO1 (small ubiquitin like modifier 1)
- SQSTM1 (sequestosome 1)
- PFAS (phosphoribosylformylglycinamidine synthase)
- PAPLN (papilin, proteoglycan like sulfated glycoprotein)
- BAG3 (BAG cochaperone 3)
- YWHAB (tyrosine 3-monooxygenase/tryptophan 5-monooxygenase activation protein beta)
- ARHGEF4 (Rho guanine nucleotide exchange factor 4)
- EZR (ezrin)
- WFDC8 (WAP four-disulfide core domain 8)
- TAP2 (transporter 2, ATP binding cassette subfamily B member)
- UBD (ubiquitin like modifier D)
- CTNNB1 (catenin beta 1)
- SPINT3 (serine peptidase inhibitor, Kunitz type 3)
- YWHAQ (tyrosine 3-monooxygenase/tryptophan 5-monooxygenase activation protein theta)
- WFIKKN1 (WAP, follistatin/kazal, immunoglobulin, kunitz and netrin domain containing 1)
- ANXA2 (annexin A2)
- COL6A3 (collagen type VI alpha 3 chain)
- CUL1 (cullin 1)
- SPINT1 (serine peptidase inhibitor, Kunitz type 1)
- SMARCA5 (SNF2 related chromatin remodeling ATPase 5)
- TRIM28 (tripartite motif containing 28)
- YWHAG (tyrosine 3-monooxygenase/tryptophan 5-monooxygenase activation protein gamma)
- AMBP (alpha-1-microglobulin/bikunin precursor)
- MAGOH (mago homolog, exon junction complex subunit)
- BRCA1 (BRCA1 DNA repair associated)
- YWHAH (tyrosine 3-monooxygenase/tryptophan 5-monooxygenase activation protein eta)
- EGFR (epidermal growth factor receptor)
- APLP2 (amyloid beta precursor like protein 2)
- EPPIN (epididymal peptidase inhibitor)
- TUBA1A (tubulin alpha 1a)
- YWHAE (tyrosine 3-monooxygenase/tryptophan 5-monooxygenase activation protein epsilon)
- SFN (stratifin)
- ELAVL1 (ELAV like RNA binding protein 1)
- CD8A (CD8 subunit alpha)
- RAD23B (RAD23 nucleotide excision repair protein B)
- YWHAZ (tyrosine 3-monooxygenase/tryptophan 5-monooxygenase activation protein zeta)
- TRIB3 (tribbles pseudokinase 3)
- STAT3 (signal transducer and activator of transcription 3)
- MSN (moesin)
- VCAM1 (vascular cell adhesion molecule 1)
